# Extravasation of Diagnostic and Therapeutic Materials

Organism: Homo sapiens
Source: Harmonizome dataset CTD Gene-Disease Associations
Set type: disease
Association: gene-disease associations by manual literature curation
Measurement: association by literature curation

Genes (312):
AMN, IL1RN, BDKRB2, TAC1, NR1H4, KNG1, IL6, FOS, NOS2, CASP3, TNF, IL1B, BAX, BCL2, CAT, MAPK3, CXCL8, IFNG, PTGS2, NFKBIA, COL1A1, MAPK1, CASP9, EGR1, CCL2,
HMOX1, FASLG, IL1A, TP53, IL2, MPO, IL12B, IL10, CYP1A1, FAS, EDN1, CALCA, GSTP1, CYP1A2, NOS3, IL4, NPPA, MAPK8, SOD2, MMP9, CASP8, RELA, POR, TGFB1, BIRC3,
ICAM1, NGF, CYP2E1, JUN, TLR4, STAT3, TIMP1, AKT1, GADD45A, AGT, MAPK14, HSPA8, MMP1, SERPINE1, STAT1, CXCR4, CLU, NFKB1, MYC, SOD1, MDM2, CDKN1A, CASP1, MMP2, CYCS,
CXCL5, HIF1A, IL18, ABCC1, BCL2L1, F3, CTNNB1, VEGFA, ABCB1, TNFSF10, CXCL10, AVP, KLF2, PARP1, MAPK9, HSPA5, F2, CCL3, CCL20, REN, VCAM1, ATP2A2, ALB, GSTM1, CSF2,
PPARG, TNFRSF1A, NPPB, MAP2K1, CFLAR, CREB1, GPX1, ITGAM, APOE, MMP13, BDKRB1, DDIT3, KLF4, PLAUR, IL12A, ALDH1A1, DUSP1, NFE2L2, CDKN1B, GRIN2B, MMP3, FOSL1, CP, IL13, PLAU,
RB1, NOS1, SELL, TRPV1, ATF3, BNIP3, TACR1, POMC, CCL5, CCN2, TLR2, GH1, CRH, IL5, BAD, SRGN, GSK3B, GJA1, LEP, COL3A1, PPARA, SPP1, HRAS, CASP7, SERPINB2,
RYR2, EGFR, S100A4, HSPA1A, LPL, HSPB1, G0S2, ACTB, C3, CAV1, PMAIP1, CD14, NQO1, CYP1B1, CYP2B6, ITGB2, THY1, PPP1R12A, GFAP, CTSL, PCNA, TBX21, MUC5AC, GSTM2, TNFAIP3,
PLA2G4A, LITAF, CXCL1, TOP2A, PLAT, BCL6, ABCC3, CD83, BIRC2, MIR150, CSF3, TXNIP, SRXN1, ANXA1, FCGR2A, CEBPB, COL4A1, TGFB2, IFNGR2, MMP8, CCNB1, XBP1, TRIB3, BTG2, HSF1,
TGFB3, PTGS1, BTG1, CD5, TIMP2, AHR, CCL22, APP, CITED2, DNAJB9, CYP2D6, CDK2, GRIN2A, FN1, EEF2, DNAJB1, PTGER2, CASP4, BDNF, CTH, TEK, INS, NFAT5, IGF1, TFPI,
IFNGR1, KLF6, PARK7, PRNP, PRKCA, S100A9, GSTT1, SELP, PF4, MAP3K8, CASP2, MYH6, EGR3, GRIN1, RGS2, CASP6, CYP11A1, S100A8, RGS16, SULT1A1, APOA1, EPO, BIRC5, ATP5F1A, LBP,
ISG15, CYBB, VIM, RETN, FKBP4, GSR, TRIM63, TGM2, CYP3A4, TFRC, VWF, NEDD9, TXN, CCR5, XIAP, IRS1, STIP1, ANXA4, ADIPOQ, TRPA1, UCP1, NTF3, NPY, GPX3, HSPA1B,
ABCC2, BAK1, TH, IL33R, IL1R2, CRYAB, SESN2, PHGDH, ACTA2, NFATC3, TTN, EVI2A, E2F1, MMP12, NCF2, GUSB, CCND1, CD38, CX3CL1, PPBP, EGF, GCLC, SP1, ALDH3A1, ATF4,
FSCN1, FABP3, MYH7, NR1I3, E2F3, NR1I2, FADD, GCLM, CD44, FABP4, UCP2, THRSP

Link: http://ctdbase.org/detail.go?type=disease&acc=MESH:D005119
